TRAFD1 (TRAF-type zinc finger domain containing 1)
Homo sapiens, ChEA3 tissue library, cervix

Content: genes co-expressed with the factor in samples of this tissue

Co-expressed genes (300):
SERPINB6, MB, PTGES, CCN5, C1orf226, TMPRSS3, SMOX, FZD10, TNFRSF1A, IGFBP3, SBK3, MKRN1, SNX33, OTUD5, CDKN1B, ANKRD34A, C11orf86, SERPINF2, APEX2, RP13-104F24.3, PPME1, IGLJCOR18, RP11-156P1.2, GAGE12F, GAGE12G,
UBASH3A, DHRS7C, ALDOC, GABRR2, GPRC5A, SLC8B1, ELF3, FA2H, PTPRH, CYP11A1, NOL3, FAAHP1, UBQLN4, GNMT, PAPSS2, HSD17B1P1, RP11-5P18.10, BORCS8-MEF2B, RNF208, DEPDC7, WIPI2, TMEM164, GRK5, BMP6, SYDE1,
EVPLL, AGPAT2, CYSRT1, MEN1, RP11-565P22.6, CDA, CA9, TFE3, OSBP2, FAM167B, ATG13, PHETA1, GORASP1, CALHM3, TEX36, GARIN5A, ANGPTL4, LHPP, ARRDC2, PIERCE1, RP11-411G2.1, HMG20B, SLC39A7, MCU, ZBTB12,
SLC61A1, RP13-128O4.3, ZNF395, PPFIA4, AKAP12, GABARAPL1, PRSS21, AC090505.5, HOXC10, ECE2, PGK1, PSCA, PIGT, ZDHHC9, C10orf90, ASS1P1, CD55, CPNE9, AC006449.1, AC006449.2, AC000095.9, ELK1, COPS7A, SLC35A2, RUSF1,
ARAF, DLX4, RP13-254B10.1, CTSA, RP4-730K3.3, PRSS36, CDC37, VSIG10L, FBN3, RP11-373E16.1, PARP3, LINC01556, TBC1D3C, PLIN3, EIF2AK1, NLRX1, KDM3A, SMIM10, USP21, RHOF, RP11-56M3.1, FTH1P15, NUDT18, NFKBIL1, ALDOA,
RP11-451F20.1, ZNF653, GDI1, PREB, FAM107B, ZFYVE19, DLG3, LOXL2, KRT16P1, ITGA5, NID2, ZNF672, CDK16, FOXF2, PHF21A, PLP2, TBC1D3D, GAPDH, PABIR2, EFNA4, MXI1, WRNIP1, KIAA0319, C1QL1, HLA-U,
RAP1GAP, IZUMO4, RASD2, RNF224, PPP1R11, FOLR1, CYP1A1, PRDX3P3, ABTB1, RCOR2, ABHD14B, ABHD4, GPKOW, TMEM214, VPS39, AQP3, DNAAF3, RP11-360O19.1, ABHD17C, TRIM54, RP11-298A10.2, HYI, EFHD2, LDHA, SIRT3,
PKM, RPL13AP20, SH3BP5L, EEF2, CMTM1, ESYT2, FAHD2P1, TMEM37, GRB7, RHOT1P1, ZNF768, SNORC, PIM1, UNC119, DMTN, PAGE2B, ZDHHC3, HK2, UBL7, AC016717.1, SLC27A3, CDCA7L, TMEM9, B4GALT7, ABCG1,
TMEM81, FO538757.1, NONO, EEF1G, TMEM221, CFB, AC005943.2, MRPL10, PRKCG, ODAM, SLC41A1, RNF112, PTPRR, EGLN3, SRMS, SSTR5, WASH7P, LPIN2, PPP1R26, NRG4, GHDC, TVP23C-CDRT4, CNN2P9, ANKRD24, TBC1D3L,
THOP1, KLK1, SLC25A28, MESP1, CNNM4, SLC29A3, PRR14, ENO2, SETD1A, RNF5, RP11-66N11.6, ZG16B, PRSS41, NXPE2, GCHFR, DOK4, GRIN2D, TTC9B, PRRT1, PRDM12, TSC22D4, SEZ6L2, DCST2, NMT1, PPP1R3C,
TNFSF9, UPRT, RNPEP, FOXC1, TRIM29, EIPR1, KLC4, BTBD16, ASIC3, CRTC2, EPB41L1, GDA, SEMA3B, SLC27A2, DUSP9, NTS, BMS1P11, CRTAP, NDUFS2, ABCA4, UBL4A, PFKP, RP11-435I10.3, LHX2, RP11-5A19.5,
KRT18, RPS2P5, TSSK3, KIAA2013, EFL1, MED14, FBXL16, TM4SF1, AL109927.1, ZNF524, NBR1, RP11-415I12.2, ENTR1, C8orf58, PRPF19, ZSWIM5, RAB40C, HSFX1, PARS2, TULP3, TEKT5, ALX1, KPNA7, TSPAN8, LTK
